Organism: Candidozyma auris
Source: Gene Ontology annotations
Aspect: molecular function
Evidence codes: IEA electronic annotation

Genes annotated directly (2):
- B9J08_001170: enables, IEA
- B9J08_002001: enables, IEA

GO term: glutathione transferase activity
Catalysis of the reaction: RX + glutathione = an S-substituted glutathione + a halide anion + H+.
Identifier: GO:0004364
Synonyms: glutathione conjugation reaction
Parent terms: is a transferase activity, transferring alkyl or aryl (other than methyl) groups
